# CD33

Organism: Homo sapiens
Source: Harmonizome dataset Pathway Commons Protein-Protein Interactions
Set type: interacting protein
Association: protein-protein associations from low-throughput or high-throughput protein-protein interaction data
Measurement: association by data aggregation

CD33 molecule.  (NCBI Entrez Gene Database, 945)

Genes (7):
CBL, HERC3, LCK, PTPN11, PTPN6, SRC, UBC

Link: http://www.ncbi.nlm.nih.gov/gene/945
